meninges (part 3 of 4)
Mus musculus, Alliance of Genome Resources curated wild-type expression

Identifier: EMAPA:32660
Parent terms: part of central nervous system
Child terms with annotated genes: spinal cord meninges (141); brain meninges (305); dura mater (31); leptomeninges (74)
Aspect: anatomical structure

Genes expressed here, continued:
- Ogdh: (TS22, RNA in situ) PMID:14681479
- Mrpl15: (TS28, RNA in situ) PMID:16602821
- Gins1: (TS22, RNA in situ) PMID:14681479
- Oosp2: (TS28, RNA in situ) PMID:16602821
- Vdac2: (TS22, RNA in situ) PMID:14681479
- Dnajb1: (TS28, RNA in situ) PMID:16602821
- Efemp2: (TS22, RNA in situ) PMID:34321999
- Parm1: (TS22, RNA in situ) PMID:34321999
- Fmr1: (TS28, RNA in situ) PMID:16602821
- Ephb1: (TS28, RNA in situ) PMID:16602821
- Dusp8: (TS28, RNA in situ) PMID:16602821
- Aldh4a1: (TS22, RNA in situ) PMID:14681479
- Nr2f6: (TS28, RNA in situ) PMID:16602821
- Mettl22: (TS28, RNA in situ) PMID:16602821
- Pde2a (phosphodiesterase 2A, cGMP-stimulated): (TS22, RNA in situ) PMID:14681479
- S100a6: (TS22, RNA in situ) PMID:34321999
- Ca12: (TS28, RNA in situ) PMID:16602821
- Cdkn1b: (TS28, RNA in situ) PMID:16602821
- Nudt21 (nudix hydrolase 21): (TS28, RNA in situ) PMID:16602821; (TS22, RNA in situ) PMID:14681479
- Cdh8: (TS28, RNA in situ) PMID:16602821
- Pkd1: (TS28, RNA in situ) PMID:16602821
- Gli3: (TS28, RNA in situ) PMID:16602821
- Foxd3: (TS28, RNA in situ) PMID:16602821
- Bmp3: (TS28, RNA in situ) PMID:16602821
- Slc6a9: (TS28, RNA in situ) PMID:16602821
- Hsp90ab1: (TS28, RNA in situ) PMID:16602821
- Lars1: (TS22, RNA in situ) PMID:14681479
- Ttr: (TS28, RNA in situ) PMID:16602821
- Mndal: (TS28, RNA in situ) PMID:16602821
- Fam222b: (TS28, RNA in situ) PMID:16602821
- Col2a1: (TS22, RNA in situ) PMID:34321999
- Smpd1: (TS22, RNA in situ) PMID:14681479
- Smpd2: (TS22, RNA in situ) PMID:14681479
- Prodh: (TS28, RNA in situ) PMID:16602821
- Rtn2 (reticulon 2 (Z-band associated protein)): (TS28, RNA in situ) PMID:16602821
- Cenpf: (TS22, RNA in situ) PMID:14681479
- Adamts12: (TS22, RNA in situ) PMID:34321999
- Camk1: (TS28, RNA in situ) PMID:16602821
- Ca4: (TS22, RNA in situ) PMID:14681479
- Stmn4 (stathmin-like 4): (TS22, RNA in situ) PMID:14681479
- Impa1: (TS22, RNA in situ) PMID:14681479
- Tsc2: (TS28, RNA in situ) PMID:16602821
- Sulf2: (TS22, RNA in situ) PMID:34321999
- Mtmr7: (TS28, RNA in situ) PMID:16602821
- Akap8l: (TS28, RNA in situ) PMID:16602821
- Cbfa2t3: (TS28, RNA in situ) PMID:16602821
- Chgb: (TS28, RNA in situ) PMID:16602821
- Syncrip: (TS22, RNA in situ) PMID:14681479
- Ccna2: (TS22, RNA in situ) PMID:14681479; (TS28, RNA in situ) PMID:16602821
- Etf1: (TS28, RNA in situ) PMID:16602821
- F2rl3: (TS28, RNA in situ) PMID:16602821
- Ralgapb: (TS28, RNA in situ) PMID:16602821
- Rbms1: (TS28, RNA in situ) PMID:16602821
- Grin3b: (TS28, RNA in situ) PMID:16602821
- Ccnd1: (TS28, RNA in situ) PMID:16602821; (TS22, RNA in situ) PMID:34321999
- Prnp: (TS28, RNA in situ) PMID:16602821
- Cldn1: (TS28, RNA in situ) PMID:16602821
- Trp53: (TS28, RNA in situ) PMID:16602821
- Col6a3 (collagen, type VI, alpha 3): (TS22, RNA in situ) PMID:34321999
- Pitx1: (TS22, RNA in situ) PMID:14681479
- Dok5: (TS28, RNA in situ) PMID:16602821
- Setd5: (TS22, RNA in situ) PMID:14681479
- Mast2: (TS28, RNA in situ) PMID:16602821
- Mbd3: (TS28, RNA in situ) PMID:16602821
- Fzd1: (TS28, knock-in reporter)
- Tmem64: (TS22, RNA in situ) PMID:34321999; (TS28, RNA in situ) PMID:15226823
- Degs1: (TS22, RNA in situ) PMID:14681479
- Ccl25: (TS28, RNA in situ) PMID:16602821
- Foxa3: (TS28, RNA in situ) PMID:16602821
- Cdh20: (TS28, RNA in situ) PMID:16602821
- Prkcb: (TS28, RNA in situ) PMID:16602821
- Acvr2a: (TS28, RNA in situ) PMID:16602821
- Rdh13 (retinol dehydrogenase 13 (all-trans and 9-cis)): (TS22, RNA in situ) PMID:14681479
- Nfix: (TS22, RNA in situ) PMID:14681479
- Gaa: (TS28, RNA in situ) PMID:10233847; (TS28, RNA in situ) PMID:16602821
- Dyrk1a: (TS28, RNA in situ) PMID:16602821
- Plagl1: (TS28, RNA in situ) PMID:16602821
- Ntan1: (TS22, RNA in situ) PMID:14681479
- Bach1: (TS22, RNA in situ) PMID:14681479
- Dusp11: (TS28, RNA in situ) PMID:16602821
- Pdxk (pyridoxal (pyridoxine, vitamin B6) kinase): (TS22, RNA in situ) PMID:14681479
- Elf2: (TS28, RNA in situ) PMID:16602821
- Bmx (BMX non-receptor tyrosine kinase): (TS28, RNA in situ) PMID:16602821
- Crygb: (TS28, RNA in situ) PMID:16602821
- Fgfr2: (TS22, RNA in situ) PMID:14681479; (TS28, RNA in situ) PMID:16602821
- Rcan1: (TS22, RNA in situ) PMID:14681479
- Kera: (TS28, RNA in situ) PMID:16602821
- Myo7a: (TS28, RNA in situ) PMID:16602821
- Gpr183: (TS28, RNA in situ) PMID:16602821
- Pabir2: (TS28, RNA in situ) PMID:16602821
- Plcb3: (TS22, RNA in situ) PMID:14681479
- Sos1: (TS28, RNA in situ) PMID:16602821
- Cds2: (TS28, RNA in situ) PMID:16602821
- Bclaf1: (TS28, RNA in situ) PMID:16602821
- Lmo2: (TS22, RNA in situ) PMID:14681479
- Lama5: (TS22, RT-PCR) PMID:23472759
- Lingo1: (TS28, RNA in situ) PMID:16602821
- Ftsj3: (TS28, RNA in situ) PMID:16602821
- Park7: (TS28, RNA in situ) PMID:16602821
- Gstm5: (TS22, RNA in situ) PMID:14681479
- Chat: (TS28, RNA in situ) PMID:16602821
- Akr1a1: (TS22, RNA in situ) PMID:14681479
- Llgl1: (TS22, RNA in situ) PMID:14681479
- Ntsr1: (TS28, RNA in situ) PMID:16602821
- Slc6a17: (TS22, RNA in situ) PMID:14681479
- Lrig2: (TS28, RNA in situ) PMID:16602821
- Slc12a5: (TS28, RNA in situ) PMID:16602821
- Tcf12: (TS22, RNA in situ) PMID:14681479
- Myo10: (TS28, RNA in situ) PMID:16602821
- Arhgap11a: (TS22, RNA in situ) PMID:14681479
- Ppfibp1: (TS28, RNA in situ) PMID:16602821
- Pde6d: (TS22, RNA in situ) PMID:14681479
- Rab18: (TS28, RNA in situ) PMID:16602821
- Thap6: (TS28, RNA in situ) PMID:16602821
- Rnaset2b: (TS22, RNA in situ) PMID:14681479
- Galnt5: (TS28, RNA in situ) PMID:16602821
- Ceacam14: (TS28, RNA in situ) PMID:16602821
- Wars2: (TS22, RNA in situ) PMID:14681479
- Cstb: (TS22, RNA in situ) PMID:14681479
- Wars1: (TS28, RNA in situ) PMID:16602821
- Pf4: (TS22, RNA in situ) PMID:34321999; (TS28, RNA in situ) PMID:16602821
- Lrfn2: (TS28, RNA in situ) PMID:16602821
- Ca13: (TS22, RNA in situ) PMID:14681479
- Cpt1a: (TS22, RNA in situ) PMID:14681479
- Pcdhg: (TS22, RNA in situ) PMID:14681479
- Nfs1: (TS28, RNA in situ) PMID:16602821
- Ppp6c (protein phosphatase 6, catalytic subunit): (TS28, RNA in situ) PMID:16602821
- Serf1: (TS28, RNA in situ) PMID:16602821
- Lama1: (TS22, RT-PCR) PMID:23472759; (TS22, RNA in situ) PMID:34321999
- Macroh2a1: (TS28, RNA in situ) PMID:16602821; (TS22, RNA in situ) PMID:14681479
- Cpt2: (TS22, RNA in situ) PMID:14681479; (TS28, RNA in situ) PMID:16602821
- Slc1a5: (TS22, RNA in situ) PMID:14681479
- Angptl4 (angiopoietin-like 4): (TS22, RNA in situ) PMID:34321999
- Adamts5: (TS28, knock-in reporter); (TS22, RNA in situ) PMID:14681479
- Auts2: (TS22, RNA in situ) PMID:14681479
- Mmp17 (matrix metallopeptidase 17): (TS28, knock-in reporter)
- Dhx58: (TS28, RNA in situ) PMID:16602821
- Jag2: (TS28, RNA in situ) PMID:16602821
- Dhx57: (TS28, RNA in situ) PMID:16602821
- Rara: (TS22, RNA in situ) PMID:14681479
- Ghr (growth hormone receptor): (TS28, RNA in situ) PMID:16602821
- Stil: (TS22, RNA in situ) PMID:14681479
- St6gal1: (TS22, RNA in situ) PMID:14681479
- Grm3 (glutamate receptor, metabotropic 3): (TS28, knock-in reporter)
- Sostdc1: (TS28, RNA in situ) PMID:16602821
- S100b: (TS22, RNA in situ) PMID:14681479
- Adgre5: (TS28, knock-in reporter)
- Epyc: (TS28, RNA in situ) PMID:16602821
- Ptprs (protein tyrosine phosphatase receptor type S): (TS28, RNA in situ) PMID:16602821
- Gstp1: (TS28, RNA in situ) PMID:16602821
- Lhx9: (TS22, RNA in situ) PMID:17953485; (TS22, RNA in situ) PMID:14681479; 1 more
- Nckap1: (TS28, RNA in situ) PMID:16602821
- Neurog2: (TS28, RNA in situ) PMID:16602821
- Cdh3: (TS28, RNA in situ) PMID:16602821
- Cacna2d2: (TS28, RNA in situ) PMID:16602821
- Arpp21: (TS28, RNA in situ) PMID:16602821
- Wnt6: (TS22, RNA in situ) PMID:14681479
- Phox2a: (TS22, RNA in situ) PMID:14681479
- Cpxm1: (TS22, RNA in situ) PMID:14681479
- Dusp12: (TS28, RNA in situ) PMID:16602821
- Aldh1a2: (TS22, RT-PCR) PMID:29029363; (TS22, RNA in situ) PMID:14681479; 6 more
- Nrp2: (TS28, RNA in situ) PMID:16602821
- Unc5cl: (TS28, RNA in situ) PMID:16602821
- Notch2: (TS28, RNA in situ) PMID:16602821
- Pfas: (TS22, RNA in situ) PMID:14681479
- Gabbr1: (TS28, knock-in reporter); (TS28, RNA in situ) PMID:16602821
- Adgrb2: (TS28, knock-in reporter)
- Bambi: (TS22, RNA in situ) PMID:14681479
- Syt7: (TS22, RNA in situ) PMID:14681479
- Hnrnpdl: (TS28, RNA in situ) PMID:16602821; (TS22, RNA in situ) PMID:14681479
- Anxa2: (TS22, RNA in situ) PMID:34321999
- Abcg1 (ATP binding cassette subfamily G member 1): (TS22, RNA in situ) PMID:34321999
- Gpr6: (TS28, RNA in situ) PMID:16602821
- Mknk1: (TS22, RNA in situ) PMID:14681479
- Fgfrl1: (TS28, RNA in situ) PMID:16602821
- Etv3: (TS28, RNA in situ) PMID:16602821
- Cdc45: (TS28, RNA in situ) PMID:16602821
- Lhx3: (TS22, RNA in situ) PMID:14681479; (TS28, RNA in situ) PMID:16602821
- Hdac2: (TS28, RNA in situ) PMID:16602821
- Nkd1: (TS28, RNA in situ) PMID:16602821
- Dtx4: (TS28, RNA in situ) PMID:16602821
- Fstl1: (TS22, RNA in situ) PMID:34321999
- Foxn4: (TS28, RNA in situ) PMID:16602821
- Prune1: (TS28, RNA in situ) PMID:16602821
- Rcor2: (TS28, RNA in situ) PMID:16602821
- Igfbp5: (TS28, RNA in situ) PMID:16602821
- Creb3l2: (TS22, RNA in situ) PMID:34321999
- Fubp1: (TS28, RNA in situ) PMID:16602821
- Kpna2: (TS22, RNA in situ) PMID:14681479
- Hipk2: (TS22, RNA in situ) PMID:14681479
- Fes (Fes proto-oncogene, tyrosine kinase): (TS28, RNA in situ) PMID:16602821
- Grm5: (TS28, RNA in situ) PMID:16602821
- Adat1: (TS22, RNA in situ) PMID:14681479
- Pax7: (TS22, RNA in situ) PMID:17953485; (TS22, RNA in situ) PMID:14681479
- Pvalb: (TS28, RNA in situ) PMID:16602821
- Adra1b: (TS28, RNA in situ) PMID:16602821
- Hlx: (TS20, RNA in situ) PMID:8901056
- Flrt2: (TS28, RNA in situ) PMID:16602821
- Epcam: (TS28, RNA in situ) PMID:16602821
- Ednrb: (TS28, RNA in situ) PMID:16602821
- Rheb: (TS28, RNA in situ) PMID:16602821
- Ccdc91: (TS28, RNA in situ) PMID:16602821
- Arf3: (TS22, RNA in situ) PMID:14681479
- Kif15 (kinesin family member 15): (TS22, RNA in situ) PMID:14681479
- Per1: (TS28, RNA in situ) PMID:16602821
- Fbn2: (TS22, RNA in situ) PMID:34321999
- Chrm2: (TS28, RNA in situ) PMID:16602821
- Zeb2: (TS22, RNA in situ) PMID:14681479
- Svil: (TS22, RNA in situ) PMID:34321999
- P2rx4: (TS28, RNA in situ) PMID:16602821; (TS22, RNA in situ) PMID:34321999
- Xpo4: (TS28, RNA in situ) PMID:16602821
- Rptor: (TS28, RNA in situ) PMID:16602821
- Csnk1g3 (casein kinase 1, gamma 3): (TS28, RNA in situ) PMID:16602821
- Parp9: (TS28, RNA in situ) PMID:16602821
- Medag: (TS28, RNA in situ) PMID:16602821
- Atg7 (autophagy related 7): (TS28, RNA in situ) PMID:16602821
- Rcan2: (TS28, RNA in situ) PMID:16602821
- Cdc14a: (TS22, RNA in situ) PMID:14681479
- Nrep: (TS28, RNA in situ) PMID:16602821
- Ptma: (TS28, RNA in situ) PMID:16602821
- Ecel1: (TS28, RNA in situ) PMID:16602821
- Zfp36l1: (TS22, RNA in situ) PMID:34321999
- BC006965: (TS28, RNA in situ) PMID:16602821
- Fzd10: (TS28, knock-in reporter)
- Mapk1: (TS22, RNA in situ) PMID:14681479
- Ebag9: (TS28, RNA in situ) PMID:16602821
- Ube4b: (TS22, RNA in situ) PMID:14681479
- Hs3st4: (TS22, RNA in situ) PMID:14681479
- Cpz (carboxypeptidase Z): (TS22, RNA in situ) PMID:14681479
- Nbr1: (TS28, RNA in situ) PMID:16602821
- Cd86: (TS28, RNA in situ) PMID:16602821
- Ptgs2: (TS22, RNA in situ) PMID:14681479
- Prickle1: (TS22, RNA in situ) PMID:34321999
- Pdzk1ip1 (PDZK1 interacting protein 1): (TS28, RNA in situ) PMID:16602821
- Slc47a1: (TS22, RNA in situ) PMID:14681479
- Lef1: (TS22, RNA in situ) PMID:14681479
- Rab23: (TS28, RNA in situ) PMID:16602821
- Cdkn2a: (TS28, RNA in situ) PMID:16602821
- Efnb2: (TS28, RNA in situ) PMID:16602821
- Sod3: (TS22, RNA in situ) PMID:14681479
- Slc19a1: (TS22, RNA in situ) PMID:14681479
- Bmpr1b: (TS28, RNA in situ) PMID:16602821
- Gabrr2: (TS28, RNA in situ) PMID:16602821
- Golga4: (TS22, RNA in situ) PMID:14681479
- Acot7: (TS28, RNA in situ) PMID:16602821
- Foxi1: (TS22, RNA in situ) PMID:14681479
- St3gal3: (TS22, RNA in situ) PMID:14681479
- Siah1b: (TS22, RNA in situ) PMID:14681479
- Aspa (aspartoacylase): (TS28, RNA in situ) PMID:16602821
- Bmp4: (TS28, RNA in situ) PMID:16602821; (TS23, RNA in situ) PMID:14512019; 6 more
- Sparc: (TS22, RNA in situ) PMID:34321999
- Slc13a3: (TS28, RNA in situ) PMID:16602821
- Fgf2: (TS22, RNA in situ) PMID:14681479
- Bcat2: (TS22, RNA in situ) PMID:14681479
- Vsnl1: (TS28, RNA in situ) PMID:16602821
- Acadm: (TS22, RNA in situ) PMID:14681479; (TS28, RNA in situ) PMID:16602821
- Gpt: (TS22, RNA in situ) PMID:14681479
- Ndufs4: (TS22, RNA in situ) PMID:14681479
- Ephx2: (TS22, RNA in situ) PMID:14681479
- Gsn: (TS28, RNA in situ) PMID:16602821
- Pitx2: (TS21, immunohistochemistry) PMID:10822271
- Angpt2: (TS28, RNA in situ) PMID:16602821
- Mdk: (TS22, RNA in situ) PMID:14681479; (TS22, immunohistochemistry) PMID:7867507; 1 more
- Lrrk1: (TS28, RNA in situ) PMID:23675505; (TS20, RNA in situ) PMID:23675505
- Anxa1: (TS22, RNA in situ) PMID:34321999; (TS28, RNA in situ) PMID:16602821
- Ldb1: (TS28, RNA in situ) PMID:16602821
- Fh1: (TS22, RNA in situ) PMID:14681479
- Lgals1: (TS22, RNA in situ) PMID:34321999
- Wnt5b: (TS28, RNA in situ) PMID:16602821
- Tfpi: (TS28, RNA in situ) PMID:16602821; (TS22, RNA in situ) PMID:34321999
- Chd2: (TS22, RNA in situ) PMID:14681479
- Pias3: (TS28, RNA in situ) PMID:15226823
- Pygb: (TS28, RNA in situ) PMID:16602821
- Otx1: (TS22, RNA in situ) PMID:17953485; (TS22, RNA in situ) PMID:14681479; 1 more
- Gna12: (TS28, RNA in situ) PMID:16602821
- Hnrnpab: (TS28, RNA in situ) PMID:16602821
- Eno2: (TS28, RNA in situ) PMID:16602821
- Gpr158: (TS28, RNA in situ) PMID:16602821
- Eef1b2: (TS28, RNA in situ) PMID:16602821
- Neurod4: (TS28, RNA in situ) PMID:16602821
- Cln3: (TS28, RNA in situ) PMID:16602821
- Inpp4a (inositol polyphosphate-4-phosphatase, type I): (TS22, RNA in situ) PMID:14681479
- Lama4: (TS22, RT-PCR) PMID:23472759
- Nsf: (TS28, RNA in situ) PMID:16602821
- Ctnnb1 (catenin beta 1): (TS22, RNA in situ) PMID:14681479
- Lrrc47: (TS28, RNA in situ) PMID:16602821
- Arc: (TS22, RNA in situ) PMID:34321999
- Lpar2: (TS28, RNA in situ) PMID:16602821
- Arhgap29: (TS22, RNA in situ) PMID:34321999
- Slc27a3: (TS22, RNA in situ) PMID:14681479
- Ramp2 (receptor (calcitonin) activity modifying protein 2): (TS22, RNA in situ) PMID:34321999
- Pak4: (TS22, RNA in situ) PMID:14681479
- Tyr: (TS28, RNA in situ) PMID:16602821
- A330076H08Rik: (TS28, RNA in situ) PMID:16602821
- Cacng4: (TS28, knock-in reporter)
- Ehf (ets homologous factor): (TS28, RNA in situ) PMID:16602821
- Chic1: (TS28, RNA in situ) PMID:16602821
- Noct: (TS28, RNA in situ) PMID:16602821
- Ptprk: (TS28, RNA in situ) PMID:16602821
- Nr2f2: (TS22, RNA in situ) PMID:14681479; (TS22, RNA in situ) PMID:34321999; 1 more
- Bace2 (beta-site APP-cleaving enzyme 2): (TS22, RNA in situ) PMID:14681479
- Zwint: (TS28, RNA in situ) PMID:16602821
- Ak1 (adenylate kinase 1): (TS22, RNA in situ) PMID:14681479
- Fezf2: (TS28, RNA in situ) PMID:16602821
- Brap: (TS28, RNA in situ) PMID:16602821
- Ppp1r1b: (TS28, RNA in situ) PMID:16602821
- Erdr1x: (TS28, RNA in situ) PMID:16602821
- Acp1: (TS28, RNA in situ) PMID:16602821
- Sox9: (TS28, RNA in situ) PMID:16602821
- Ube3c: (TS22, RNA in situ) PMID:14681479
- Kcnn4: (TS22, RNA in situ) PMID:14681479
- Cit: (TS28, RNA in situ) PMID:16602821
- Calm3: (TS22, RNA in situ) PMID:14681479
- Smarca1: (TS28, RNA in situ) PMID:16602821
- Map2k6: (TS22, RNA in situ) PMID:14681479
- Efna4: (TS28, RNA in situ) PMID:16602821
- Hacd4: (TS28, RNA in situ) PMID:16602821
- Mars1: (TS22, RNA in situ) PMID:14681479
- Gltp: (TS22, RNA in situ) PMID:34321999
- Glce: (TS28, RNA in situ) PMID:16602821
- Notch3 (notch 3): (TS28, RNA in situ) PMID:16602821; (TS22, RNA in situ) PMID:14681479
- Ass1: (TS22, RNA in situ) PMID:14681479
- Lamb1: (TS22, RNA in situ) PMID:34321999; (TS22, RT-PCR) PMID:23472759
- Setbp1: (TS28, RNA in situ) PMID:16602821
- Arl4a: (TS22, RNA in situ) PMID:34321999
- Ube3a: (TS28, RNA in situ) PMID:16602821
- Psen1: (TS28, RNA in situ) PMID:16602821
- Cdkn1a: (TS28, RNA in situ) PMID:16602821
- Casp8: (TS28, RNA in situ) PMID:16602821
- Bok (BCL2-related ovarian killer): (TS28, RNA in situ) PMID:16602821
- Id1: (TS21, RNA in situ) PMID:1361374; (TS22, RNA in situ) PMID:34321999
- Ccl2: (TS28, RNA in situ) PMID:16602821
- Rnd3: (TS28, RNA in situ) PMID:16602821
- Wnt8a: (TS22, RNA in situ) PMID:14681479
- Erg: (TS22, RNA in situ) PMID:14681479
- Adh5 (alcohol dehydrogenase 5 (class III), chi polypeptide): (TS22, RNA in situ) PMID:14681479
- Col26a1: (TS22, RNA in situ) PMID:34321999
- Ocln: (TS22, RNA in situ) PMID:14681479
- Sstr2: (TS28, RNA in situ) PMID:16602821
- Cntn4: (TS28, RNA in situ) PMID:16602821
- Grb10 (growth factor receptor bound protein 10): (TS22, RNA in situ) PMID:34321999
- Ctsd: (TS28, RNA in situ) PMID:16602821
- Gdnf: (TS28, RNA in situ) PMID:16602821
- Arvcf: (TS28, RNA in situ) PMID:16602821
- Efna1: (TS28, RNA in situ) PMID:16602821; (TS22, RNA in situ) PMID:14681479
- Pcna: (TS22, immunohistochemistry) PMID:24038449
- Stab1 (stabilin 1): (TS28, RNA in situ) PMID:15226823
- Aspm: (TS28, RNA in situ) PMID:16602821
- H2az1 (H2A.Z variant histone 1): (TS22, RNA in situ) PMID:34321999
- Dock7: (TS28, RNA in situ) PMID:16602821
- Abcf2: (TS22, RNA in situ) PMID:14681479
- Ilk: (TS22, RNA in situ) PMID:34321999
- Cacng7: (TS28, RNA in situ) PMID:16602821
- Pmp22: (TS22, RNA in situ) PMID:34321999
- Il16: (TS22, RNA in situ) PMID:34321999
- Itgb2: (TS22, RNA in situ) PMID:14681479
- Pou3f2: (TS22, RNA in situ) PMID:14681479
- Pten: (TS22, RNA in situ) PMID:14681479; (TS28, RNA in situ) PMID:16602821
- Btbd17: (TS28, RNA in situ) PMID:16602821
- 4930507D05Rik: (TS28, RNA in situ) PMID:16602821
- Grm4: (TS28, RNA in situ) PMID:16602821
- Adarb2: (TS22, RNA in situ) PMID:14681479
- Ndst3: (TS28, RNA in situ) PMID:16602821
- Birc5: (TS22, RNA in situ) PMID:14681479
- Fgf1: (TS22, RNA in situ) PMID:14681479; (TS28, RNA in situ) PMID:16602821
- Cnih3: (TS22, RNA in situ) PMID:14681479
- Hes1: (TS28, RNA in situ) PMID:16602821
- Lox: (TS22, RNA in situ) PMID:14681479
- Arg2: (TS22, RNA in situ) PMID:14681479
- Kars1: (TS22, RNA in situ) PMID:14681479
- Rbp1: (TS28, RNA in situ) PMID:16602821; (TS22, RNA in situ) PMID:34321999
- Aldoa: (TS22, RNA in situ) PMID:14681479
- Uqcrc1 (ubiquinol-cytochrome c reductase core protein 1): (TS22, RNA in situ) PMID:14681479
- Fam131a: (TS28, RNA in situ) PMID:16602821
- Stx4a: (TS28, RNA in situ) PMID:16602821; (TS22, RNA in situ) PMID:34321999
- Snhg11: (TS28, RNA in situ) PMID:15226823
- Il11ra1: (TS22, RNA in situ) PMID:34321999
- Ebf2: (TS28, RNA in situ) PMID:16602821
- Ccr7: (TS28, RNA in situ) PMID:16602821
- Meis1: (TS28, RNA in situ) PMID:16602821
- Me3: (TS22, RNA in situ) PMID:14681479
- Entpd4: (TS28, RNA in situ) PMID:16602821
- Ralb: (TS22, RNA in situ) PMID:34321999
- Eps8: (TS28, RNA in situ) PMID:16602821
- Prrx1: (TS21, RNA in situ) PMID:1360403; (TS22, RNA in situ) PMID:34321999; 1 more
- Htr5a: (TS28, RNA in situ) PMID:16602821
- Dmbx1 (diencephalon/mesencephalon homeobox 1): (TS28, RNA in situ) PMID:16602821
- Arpc1b: (TS28, RNA in situ) PMID:16602821; (TS22, RNA in situ) PMID:34321999
- Lats2: (TS28, knock-in reporter)
- Fhl1: (TS22, RNA in situ) PMID:14681479
- Itm2c: (TS28, RNA in situ) PMID:16602821
- Col9a2: (TS28, RNA in situ) PMID:16602821
- Smc4: (TS22, RNA in situ) PMID:14681479
- Tcf4: (TS22, RNA in situ) PMID:14681479
- Clec14a: (TS22, RNA in situ) PMID:34321999
- Fabp5: (TS28, RNA in situ) PMID:16602821
- Inpp1: (TS22, RNA in situ) PMID:14681479
- Nras: (TS28, RNA in situ) PMID:16602821
- Fras1: (TS22, immunohistochemistry) PMID:24101214; (TS21, immunohistochemistry) PMID:24101214
- Vim: (TS22, RNA in situ) PMID:14681479
- Dock8: (TS28, RNA in situ) PMID:16602821
- Pitpnm2: (TS28, RNA in situ) PMID:16602821
- Nckipsd: (TS28, RNA in situ) PMID:16602821
- Cbln1: (TS28, RNA in situ) PMID:16602821
- Slc31a1: (TS22, RNA in situ) PMID:14681479
- Slc43a3: (TS28, RNA in situ) PMID:16602821
- Atg12: (TS28, RNA in situ) PMID:16602821
- Dnmt1: (TS28, RNA in situ) PMID:16602821
- S1pr5: (TS28, RNA in situ) PMID:16602821
- Lhx1: (TS28, RNA in situ) PMID:16602821
- Gabrb1: (TS22, RNA in situ) PMID:17953485; (TS22, RNA in situ) PMID:14681479
- Slc2a3: (TS28, RNA in situ) PMID:16602821
- Dach1: (TS22, RNA in situ) PMID:34321999
- Srebf1: (TS22, RNA in situ) PMID:14681479
- Pafah1b1: (TS22, RNA in situ) PMID:14681479; (TS28, RNA in situ) PMID:16602821
- Mdh2: (TS22, RNA in situ) PMID:14681479
- Col18a1: (TS22, RNA in situ) PMID:14681479; (TS22, RNA in situ) PMID:34321999
- Ncam1: (TS28, RNA in situ) PMID:16602821
- Tbx18: (TS22, RNA in situ) PMID:34321999
- Gabra6: (TS28, RNA in situ) PMID:16602821
- Thoc2l (THO complex subunit 2-like): (TS28, RNA in situ) PMID:16602821
- Insig2: (TS28, RNA in situ) PMID:16602821
- Atmin: (TS28, RNA in situ) PMID:16602821
- Smu1: (TS28, RNA in situ) PMID:16602821
- Fem1a: (TS28, RNA in situ) PMID:16602821
- Got1: (TS22, RNA in situ) PMID:14681479
- Islr: (TS22, RNA in situ) PMID:34321999
- Slc27a1: (TS22, RNA in situ) PMID:14681479
- Myo5a: (TS28, RNA in situ) PMID:16602821
- Itgb1: (TS28, RNA in situ) PMID:16602821
- Chn2: (TS28, RNA in situ) PMID:16602821
- Vamp2: (TS28, RNA in situ) PMID:16602821
- Zeb1 (zinc finger E-box binding homeobox 1): (TS22, RNA in situ) PMID:34321999; (TS28, RNA in situ) PMID:16602821
- Ptch2: (TS28, RNA in situ) PMID:16602821
- Lhx5: (TS28, RNA in situ) PMID:16602821
- Sptlc2: (TS22, RNA in situ) PMID:14681479
- Fer: (TS28, RNA in situ) PMID:16602821
- Chrna3: (TS28, RNA in situ) PMID:16602821
- Rps6ka3: (TS28, RNA in situ) PMID:16602821
- Hnrnph3: (TS28, RNA in situ) PMID:16602821
- Rest: (TS28, RNA in situ) PMID:16602821
- Clcn2: (TS28, RNA in situ) PMID:16602821
- Plcz1: (TS22, RNA in situ) PMID:14681479
- Mxra8 (matrix-remodelling associated 8): (TS22, RNA in situ) PMID:34321999
- Tbata (thymus, brain and testes associated): (TS28, RNA in situ) PMID:16602821
- Myoc: (TS28, RNA in situ) PMID:10320784
- Kdr: (TS20, RNA in situ) PMID:7647376; (TS22, RNA in situ) PMID:7681362; 1 more
- Gli1: (TS22, RNA in situ) PMID:8150204
- Psmb1: (TS28, RNA in situ) PMID:16602821
- Umad1: (TS28, RNA in situ) PMID:16602821
- Pak1: (TS22, RNA in situ) PMID:14681479
- Ca1: (TS22, RNA in situ) PMID:14681479
- Cxcr5: (TS28, RNA in situ) PMID:16602821
- BC031181: (TS28, RNA in situ) PMID:16602821
- Ddx3x: (TS22, RNA in situ) PMID:14681479
- Tceanc2: (TS28, RNA in situ) PMID:16602821
- Msi2: (TS28, RNA in situ) PMID:16602821
- Col16a1: (TS28, RNA in situ) PMID:15226823
- Drd3: (TS28, RNA in situ) PMID:16602821
- Irx3: (TS28, RNA in situ) PMID:16602821
- S100a11: (TS22, RNA in situ) PMID:34321999
- Nova2: (TS28, RNA in situ) PMID:16602821
- Dip2a: (TS22, RNA in situ) PMID:14681479
- Apoc2 (apolipoprotein C2): (TS28, RNA in situ) PMID:16602821
- Abcb1b (ATP-binding cassette, sub-family B member 1B): (TS28, RNA in situ) PMID:16602821
- Dynlrb1: (TS28, RNA in situ) PMID:16602821
- Cd200: (TS28, RNA in situ) PMID:16602821
- Parva: (TS22, RNA in situ) PMID:14681479; (TS22, RNA in situ) PMID:34321999
- Axin2: (TS22, RNA in situ) PMID:34321999
- Mtap: (TS22, RNA in situ) PMID:14681479
- Gmppb (GDP-mannose pyrophosphorylase B): (TS22, RNA in situ) PMID:14681479
- Mm2pr: (TS28, RNA in situ) PMID:16602821
- Nkx6-1: (TS20, immunohistochemistry) PMID:10862150
- Top2a: (TS22, RNA in situ) PMID:14681479
- Fabp4 (fatty acid binding protein 4, adipocyte): (TS28, RNA in situ) PMID:16602821
- Carm1: (TS28, RNA in situ) PMID:16602821
- Aldh7a1: (TS22, RNA in situ) PMID:14681479
- Nfia: (TS22, RNA in situ) PMID:14681479
- Chchd3: (TS28, RNA in situ) PMID:16602821
- Xcr1: (TS28, RNA in situ) PMID:16602821
- Hspa12a: (TS28, RNA in situ) PMID:16602821
- Chrnb4: (TS28, RNA in situ) PMID:16602821
- Dazap1 (DAZ associated protein 1): (TS22, RNA in situ) PMID:14681479
- Ppp2r2d: (TS28, RNA in situ) PMID:16602821
- Sat1: (TS22, RNA in situ) PMID:14681479
- Col4a1: (TS22, RNA in situ) PMID:14681479; (TS22, RNA in situ) PMID:34321999
- Evl: (TS28, RNA in situ) PMID:16602821
- Cnih1: (TS22, RNA in situ) PMID:14681479
- Marcks: (TS25, immunohistochemistry) PMID:12888215
- Nampt: (TS22, RNA in situ) PMID:14681479
- Itsn2: (TS28, RNA in situ) PMID:16602821
- Pou3f1: (TS22, RNA in situ) PMID:14681479
- Cisd2: (TS28, RNA in situ) PMID:16602821
- Rapsn: (TS28, RNA in situ) PMID:16602821
- Eef1a1: (TS28, RNA in situ) PMID:16602821
- Dclk1: (TS28, RNA in situ) PMID:16602821
- Hadha: (TS22, RNA in situ) PMID:14681479
- Wdr86 (WD repeat domain 86): (TS22, RNA in situ) PMID:34321999
- Gabrb2: (TS28, RNA in situ) PMID:16602821
- Mrpl58: (TS28, RNA in situ) PMID:16602821
- Erf: (TS22, RNA in situ) PMID:34321999
- Tkt: (TS22, RNA in situ) PMID:14681479
- Ckb: (TS28, RNA in situ) PMID:16602821
- Tsc1: (TS28, RNA in situ) PMID:16602821
- Ywhah: (TS28, RNA in situ) PMID:16602821; (TS22, RNA in situ) PMID:14681479
- Phf2: (TS22, RNA in situ) PMID:14681479
- Foxo4: (TS28, RNA in situ) PMID:16602821
- Lum: (TS22, RNA in situ) PMID:34321999
- Lrig1: (TS22, RNA in situ) PMID:14681479
- Gnai2: (TS22, RNA in situ) PMID:34321999; (TS22, RNA in situ) PMID:14681479
- Dtna: (TS28, RNA in situ) PMID:16602821
- St8sia2: (TS28, RNA in situ) PMID:16602821
- Stradb: (TS28, RNA in situ) PMID:16602821
- AB041806: (TS28, RNA in situ) PMID:16602821
- Hmgcs1: (TS22, RNA in situ) PMID:14681479
- Cdh6: (TS28, RNA in situ) PMID:16602821
- Tgfbr1: (TS28, knock-in reporter); (TS22, RNA in situ) PMID:14681479
- Cst3 (cystatin C): (TS28, RNA in situ) PMID:16602821
- Mcm5: (TS22, RNA in situ) PMID:14681479
- Phactr4: (TS28, RNA in situ) PMID:16602821
- Nes: (TS28, RNA in situ) PMID:16602821
- Timp2: (TS28, RNA in situ) PMID:9285822
- A330009N23Rik: (TS28, RNA in situ) PMID:16602821
- Sin3b: (TS28, RNA in situ) PMID:16602821
- F2rl2: (TS28, RNA in situ) PMID:16602821
- Mapkapk2: (TS28, knock-in reporter)
- Hdac5: (TS28, RNA in situ) PMID:16602821
- Adamts1: (TS22, RNA in situ) PMID:14681479
- Ppm1f: (TS28, knock-in reporter)
- Fabp3: (TS22, RNA in situ) PMID:14681479
- Sez6l: (TS28, RNA in situ) PMID:16602821
- Notch1: (TS21, immunohistochemistry) PMID:17685488
- Rfxank: (TS28, RNA in situ) PMID:16602821
- Aldh1a3: (TS22, RNA in situ) PMID:14681479
- Ntrk3: (TS22, RNA in situ) PMID:14681479; (TS28, RNA in situ) PMID:16602821
- Dgcr6: (TS28, RNA in situ) PMID:16602821
- Dmtf1: (TS28, RNA in situ) PMID:16602821
- Extl3: (TS22, RNA in situ) PMID:14681479
- Hspa12b: (TS28, RNA in situ) PMID:16602821
- Zfp961: (TS28, RNA in situ) PMID:16602821
- Zdhhc23: (TS22, RNA in situ) PMID:34321999
- Aplnr: (TS22, RNA in situ) PMID:34321999; (TS28, RNA in situ) PMID:16602821
